regulation of skeletal muscle contraction by regulation of release of sequestered calcium ion (GO:0014809)
Homo sapiens, miEAA, GO Annotations indirect mature

microRNAs (33):
hsa-let-7b-5p, hsa-miR-147a, hsa-miR-155-5p, hsa-miR-16-5p, hsa-miR-181a-5p, hsa-miR-186-3p, hsa-miR-19a-5p, hsa-miR-19b-1-5p, hsa-miR-19b-2-5p, hsa-miR-19b-3p, hsa-miR-2052, hsa-miR-21-5p, hsa-miR-2113, hsa-miR-223-5p, hsa-miR-26b-5p, hsa-miR-297, hsa-miR-31-5p, hsa-miR-335-5p, hsa-miR-3973, hsa-miR-4446-5p, hsa-miR-4455, hsa-miR-5010-3p, hsa-miR-511-3p, hsa-miR-520g-3p, hsa-miR-520h,
hsa-miR-561-3p, hsa-miR-567, hsa-miR-574-5p, hsa-miR-6499-3p, hsa-miR-6818-5p, hsa-miR-6867-5p, hsa-miR-8068, hsa-miR-9-3p
